Organism: Schizosaccharomyces pombe
Source: Gene Ontology annotations
Aspect: biological process
Evidence codes: IC inferred by curator; IEA electronic annotation; IMP mutant phenotype

Genes annotated directly (2):
- fps1 (geranyltranstransferase Fps1): involved in, IC PMID:17596513
- spo9 (ER farnesyl pyrophosphate synthetase Erg20): involved in, IMP PMID:23145048; IEA

GO term: geranylgeranyl diphosphate biosynthetic process
The chemical reactions and pathways resulting in the formation of geranylgeranyl diphosphate.
Identifier: GO:0033386
Synonyms: geranylgeranyl diphosphate anabolism; geranylgeranyl diphosphate biosynthesis; geranylgeranyl diphosphate formation; geranylgeranyl diphosphate synthesis
Parent terms: is a phospholipid biosynthetic process; is a terpenoid biosynthetic process; is a geranylgeranyl diphosphate metabolic process
